AGL27 (K-box region and MADS-box transcription factor family protein)
Arabidopsis thaliana, UniBind robust binding sites

Method: ChIP-seq peaks with a well-placed motif match, within 1000 bases of a transcription start site

Genes with a site, most supported first (594):
RPS15, AT1G05410, AT1G18720, PnsB4, CAT3, AT1G22460, AT1G22600, AT1G05863, AT1G44010, AT1G07603, AT1G50000, TUA2, AT1G58110, AT1G63950, AT1G66330, LOX6, AT1G77500, UNE2, PUM7, AT1G78995, AT2G03020, AT2G20440, AT2G20450, GRP2B, SVP,
AT2G22955, AT2G22960, AT2G30600, AT2G34340, AT2G38480, PIP2E, AT2G39560, SHP2, AGL20, AT2G46320, AT3G01615, AT3G06440, AT3G11760, MIR169a, AT3G14220, AT3G15460, PSAH-1, ECT6, KRP6, AT3G46770, RHD4, AT3G52480, AtCDC48B, RS2Z32, AP3,
BZIP49, SDP1-LIKE, AT3G09265, AT3G59930, AT4G00651, AT4G03685, SRF3, AT4G04625, SPA2, SBP1, AT4G22990, WRKY53, TRE1, TAP38, RIC7, AT4G28570, AT4G09415, AT4G09445, HSFA3, AT5G06130, AT5G14110, VDD, AT5G18005, DIN10, AT5G21280,
AT5G03585, DPD1, GID1C, AT5G05455, AT5G38610, AT5G39970, AT5G06145, GL3, AT5G07955, AT5G58900, AT5G63120, AT5G63130, AT5G66720, AT5G09785, SNRK2.3, ARV1, AT1G01150, GIF2, AT1G04007, AT1G01270, CYP703A2, ERF10, AT1G03810, TPR4, AT1G04540,
AT1G05790, RABA5E, AT1G06790, AT1G07040, LSH6, AT1G07160, AT1G07170, ECA4, AT1G07680, MED22B, PDIL5-1, GolS3, AT1G09520, PIF3, PHYA, AT1G09600, AT1G04813, AT1G10657, FD1, AT1G04987, CYP71B2, SNAP30, AT1G14580, AT1G05183, AT1G16270,
AT1G17540, AT1G17545, EPR1, AT1G19210, AT1G20100, AT1G20110, AT1G20890, AT1G21420, YUC11, AT1G22060, AT1G05727, AT1G22180, AT1G22830, FRO3, TPS9, IAR4, SEP3, AT1G25422, RCN1, BBX13, AT1G28060, AT1G28180, ML5, NUDX25, AT1G30630,
AT1G30640, BRX, AT1G06473, AT1G06483, AT1G32127, AT1G35150, GF14 PHI, RD21A, AT1G07323, RBP47C, AT1G48330, BBX17, AT1G49225, AT1G49500, AT1G49730, AT1G51130, FBH3, SPA4, MUM4, MPK18, PME1, NF-YC3, BRL1, CSLE1, AT1G56555,
A/N-InvA, ALA3, CPSF73-I, AT1G61020, AT1G61030, AT1G61740, AT1G63130, FT, AT1G66360, AT1G08887, DIN9, AT1G67590, AT1G67855, AT1G67856, TADA, AT1G69070, AFP1, AT1G69430, AGO7, TIFY7, AT1G71015, AT1G09217, MYBL2, AT1G71828, SERK1,
AT1G72420, CAD1, AT1G72690, NF-YA3, SARD1, AT1G75510, AT1G75890, AT1G78020, AT1G78460, AT1G78850, AT1G79170, AT1G09903, RFO1, AT1G79980, AT1G79985, AL6, AT2G04645, PSBX, NF-YB7, ADC1, AT2G16870, AT2G18780, AT2G19460, TET2, PIL5,
ALE2, AT2G21120, AT2G22790, AT2G07855, scpl10, AGP17, ACL, AT2G25482, AT2G27313, AT2G27315, AT2G27500, AT2G08210, AT2G08215, AT2G08305, AT2G29290, AT2G29310, AT2G30105, WRKY25, AT2G08390, AT2G30450, TCP10, MYB14, AT2G31560, AT2G33400, SAMTL,
ABS2, ABI5, AT2G36320, RPL24A, GSL8, AT2G36854, AT2G36860, NAP12, AT2G37950, SNZ, LHCB4.3, CZF1, KT2, ACA4, PIF4, AT2G09445, AT2G43620, AT2G43630, AT2G09535, AT2G44660, AT2G44710, CYCP4;1, AT2G45120, AT2G45670, AT2G45685,
AT2G45910, AT2G46520, AT2G46550, CCA1, SPL1, AT3G01005, AT3G01360, CFM2, TMAC2, RAD23C, ZFN1, GASA5, AT3G02890, AT3G05540, AT3G05545, RLP33, AT3G05670, NF-YA2, MUTE, AT3G06210, PEX13, AT3G07565, AT3G08680, S6K2, CCR1,
AT3G10040, AT3G02285, PAP16, AT3G11500, AT3G11505, AT3G12190, AT3G12930, HAC5, ABCC3, AT3G13180, AT3G13190, AT3G13403, AT3G13404, AT3G02785, AT3G13800, AT3G14380, AT3G15010, AT3G15110, AT3G15111, AT3G03155, AT3G15610, PIFI, FAD5, AT3G03265, AT3G03275,
AT3G03345, JAZ3, AT3G03705, AT3G19010, AT3G19274, AT3G19540, AT3G19790, AT3G19800, AT3G03935, EHD1, AT3G20350, AT3G20640, JMJD5, AT3G22275, AT3G22540, HSFC1, AT3G24670, RIN4, AOC2, AT3G26512, AT3G05045, AT3G27325, SGF29a, AT3G27470, KLCR2,
AT3G28040, UMAMIT45, AT3G44450, AT3G44753, AT3G44755, PTAC16, PHT4;3, MYB94, PYE, AT3G48570, AT3G48790, AT3G49350, AT3G50210, HR1, AT3G50560, MIR8167c, AT3G51660, AT3G51720, AT3G08280, ACA1, RIP3, AT3G08460, AT3G08465, PDE329, AGL16,
VLN3, NRPA1, AT3G58165, AT3G59440, AT3G09355, AT3G60110, AT3G60150, SHOT1, AT3G61545, AT3G61550, AT3G61690, AT3G61920, NGA2, AT3G62080, DUF7, AT3G62860, AT3G62990, MIRO2, AT4G00085, AT4G00090, EDA8, AT4G03555, AT4G03575, AT4G01810, NFU1,
AT4G04035, AT4G02210, AT4G02220, AT4G02715, AT4G02725, AT4G03113, DFL2, AT4G03410, EXO, FBW2, AT4G10130, AT4G10140, CYP706A4, SKU5, TPPF, AT4G14230, AT4G14720, OFP11, SECE1, IAGLU, AT4G06335, U4atac, AT4G16545, AT4G06415, AT4G16680,
AT4G16983, RLM3, AT4G17098, PYR1, RABA1d, AT4G19110, AT4G19130, AT4G19140, AT4G06880, MIR168a, AT4G06885, AT4G19420, KUP9, AT4G21460, AT4G21870, AT4G21880, AT4G23885, AT4G07205, AT4G07210, AT4G07245, YSL1, AT4G24970, AT4G25280, AT4G07385, CBF1,
RS40, AT4G25730, AT4G26130, ATS1, BBX28, RD26, PAP2, AT4G08205, AT4G29700, VEL1, DBR1, AT4G32340, AT4G33625, EX1, OST1, UGT73B3, AT4G34790, AT4G34800, XDH1, AT4G36648, AT4G36970, CYP81D5, BT5, AT4G37850, AT4G38480,
AT4G38950, BBX19, AT4G09855, HB16, AT5G00785, AT5G01710, Fes1C, AT5G02170, AT5G02230, AT5G00850, AT5G03180, NCS1, AT5G03700, AT5G01245, NHL3, AT5G06970, AT5G06980, ST2A, EMS1, AT5G07580, AT5G10740, AT5G10745, KNAT4, AT5G11140, AT5G11325,
AGP15, NAC083, AT5G02015, AT5G13340, AT5G13350, PAO1, AGL15, AT5G02295, AT5G02305, AT5G02315, SNL2, AT5G15022, AT5G15340, AT5G15660, COL1, AT5G15853, AT5G15950, AT5G16010, AT5G02495, PFA-DSP5, AT5G17350, AT5G17360, AT5G17510, AT5G18400, AT5G18403,
AT5G18404, TSC10B, AT5G19250, AT5G21900, RAD5, AT5G22760, AT5G23610, AT5G24000, AT5G24010, SQP1, AT5G24890, COL4, ZFP3, AT5G26160, AT5G04405, AN3, BZO2H3, AT5G40540, AT5G41071, GDPD2, AT5G41110, AT5G06405, AT5G06415, AT5G42880, COR27,
AT5G43310, TZP, CESA4, FKBP13, AT5G46115, NAC096, PYL1, AT5G47060, LIL3:2, BI1, AT5G47180, AT5G47610, AT5G48790, AT5G49960, AT5G07845, AT5G51900, AT5G51910, AT5G51915, LTI78, MAKR6, AT5G53880, AT5G54865, AT5G55040, UBC30, AT5G57340,
PLC4, AT5G59540, UGT76E2, AT5G59610, AT5G60680, PIF7, AT5G62080, BAG7, AT5G62400, AT5G63280, AT5G64550, RGF9, ATBCAT-5, AT5G65910, ARO2, sks17, ALC, AT5G09825, AT5G09835
